Organism: Homo sapiens
Source: ChEA3, Enrichr query co-occurrence library
Content: the 300 genes that most often appear with the factor in gene lists submitted for enrichment analysis

Co-occurring genes (299):
NCOA3, SRCAP, EGR1, TNFAIP3, BHLHE40, CDKN1A, TRAF3, DUSP12, BTG2, HOOK2, FOSL2, AURKB, PXDN, FOS, CEBPB, TRIB1, DDIT4, IRF1, PFKFB3, MYC, MELTF, LRIG1, PTPN1, NFKB1, STAT3,
NFKBIA, CTDSP2, SLC7A5, DNPEP, KLF6, ICAM1, KDM6B, ZFP36L1, TTYH3, POLR1G, EHD1, PIGU, ZFP36, NOTCH1, ETS2, AGO2, FOXO1, CD44, ARID3A, ASXL1, PPP1R15A, POFUT1, PRNP, ZFHX3, EGR2,
SOCS3, FEM1C, STAT1, JUN, SOD2, NFIL3, PDPK1, DDR2, BACH2, BCL9L, HHAT, CCND2, MXD1, H2AX, ARID5B, DUSP6, NFKBIZ, CDK6, CHD7, CPEB4, LONP1, ATF3, SOX4, BCL6, THBS1,
DPYSL2, EFNA2, MARCKSL1, SLC2A1, FADS1, IGF1R, PRDM1, JUNB, DUSP5, ITM2C, ZMIZ1, E2F2, ZFP36L2, B4GALT5, CLIC4, PPIF, ERRFI1, IER3, NOTCH2, MCL1, DUSP16, CDC25A, BCL2L11, BTG1, EP300,
TXNIP, LITAF, VSIG2, ARID1A, GADD45B, SGK1, MAP3K8, TET3, LPP, CITED2, WSB1, REL, MTHFD2, CCND1, HOOK1, FURIN, BAZ2A, PRKCD, LDLR, CSRNP1, KHSRP, SDC4, ATP2A2, LCOR, AHNAK,
MKI67, DNMT1, MIDN, PTP4A3, MKNK2, CSTB, KIF3B, HIPK2, NFAT5, CELSR1, SLC7A1, SLC1A5, IL6ST, OSER1, E2F3, SOCS1, POLR1B, PLK1, HIC2, ZBTB7A, PKN1, HIF1A, VEGFA, TM9SF4, RRM2,
ID2, HMGA1, GDF15, CREB5, HOOK3, CXCL2, RUNX1, LAMC1, GNPDA1, NAMPT, TFRC, CCDC86, ID1, IRS2, PPRC1, KMT2A, VIM, UGCG, SMAD7, HELZ2, KLF4, EPRS1, NSD1, SLC38A2, JARID2,
LIF, PTGS2, ANKRD52, PGAP3, ELL2, JAK2, MAP3K1, PRKCSH, RNF44, JAG1, B3GNT2, HIPK1, TNFRSF1B, ARHGEF2, PHGDH, LMNA, CHEK2, SERPINB8, E2F1, RHOB, PTGER4, SPRED2, PRXL2A, ARID3B, TSPAN14,
EZR, DLEC1, BCL2L1, CHD6, HECA, SEC14L2, TNIP1, SNN, RIPK2, SMAD3, VCL, LFNG, DUSP4, RGS16, PKM, TNFAIP2, BRWD1, IFIT2, HSPD1, RAB8B, MBNL1, WEE1, HMGB2, HMOX1, DOT1L,
HCK, HIVEP2, FTH1, NFKB2, CFLAR, SLC7A11, CXCL10, ACSL1, MAPK6, CCL2, JDP2, PHLDA1, CREBBP, FOSL1, TGM2, FZD9, PITRM1, ATXN1, MYH9, ATF4, SLC25A21, WNK1, NUPR1, FBRS, KIF11,
MAPKAPK2, PPP1R15B, FLNB, SQSTM1, KLF10, NR4A2, PHACTR4, RAVER1, GAS7, FASN, KLF7, MLXIP, SLC2A3, GLS2, SPRED1, ACTB, BRIP1, LMNB1, HBEGF, STAT5A, TET2, S100A10, SESN2, IRF8, FCHO2,
SMIM29, TCF7L2, KIF21B, TNRC6B, CD274, ACTN1, IGF2R, CEMIP2, ZYX, RGS2, IFIH1, MAPRE1, IQGAP1, FNDC3B, STK40, RNF19B, PMAIP1, ATP1B1, SLC20A1, ABCA1, VCAN, ZEB2, SLC6A6, PLPPR3

Transcription factor: PLAGL2 (PLAG1 like zinc finger 2)
